TC71
Homo sapiens, Enrichr library DepMap WG CRISPR Screens Broad CellLines 2019

Set type: genes whose CRISPR knockout reduces the fitness of a cancer cell line
Resource: https://depmap.org/

Genes (355):
PYGM, TBP, NPM3, PDCL, MEN1, GNG5, XRCC1, GPAT2, NRBF2, ACACA, SAP130, RMND5A, GNB4, REXO2, BOLA2, ARHGAP27, IGSF3, MRPL51, DYNLT1, TYMS, KBTBD2, ZSWIM7, NDUFB7, ATG2A, MSL1,
PFAS, TIGD1, LINC02875, TRMT10C, UPF3A, TAMALIN, CYFIP1, MNT, SPTSSA, TEX101, C17orf58, GTF2F1, SCAF4, METTL23, WASHC2C, SV2A, SERF2, ZNF24, ESPN, KRT79, GADD45GIP1, PTP4A2, COMMD8, PRAC1, HOXB9,
UGCG, ZNF622, COQ5, KRTAP10-1, OVCA2, GON4L, TESMIN, SIVA1, SMARCA5, CKAP2, GOLGA6L6, GPR137, ARMH3, HOXB7, DCPS, EBF3, YPEL3, HS6ST1, RPUSD3, HOXD13, TIMM17A, BORCS5, ETV6, SLC39A10, KMT5A,
BRD2, IGF2BP3, TMEM278, FURIN, RNASEH2A, ISYNA1, SNX32, SPATA31A5, DPH2, EP300, PSKH2, POLG, ZNF133, PIK3CA, SLC4A7, PFDN4, IFI30, PALB2, WARS2, COMMD7, GOLGA6L10, TM9SF2, BAK1, CDK4, PSPC1,
IQCC, JSRP1, YWHAZ, MYO18A, RNF123, BRD8, BTBD9, PIAS1, MRPL22, MT2A, PTAR1, BPTF, RAVER2, PXN, NUP37, CDH5, ZNF506, RNF216, CSNK2A3, STT3B, SPICE1, MRPL23, NME6, PDE12, TBXA2R,
BRAT1, IMPDH1, COA6, CDYL, DQX1, SLC16A5, RPUSD4, UQCC1, RBM15, USH1G, ELL3, MRPL46, PA2G4, CARS2, CAMLG, MRPL24, H3-3B, MRPL58, MTSS1, WDTC1, PI4KB, RAC3, GNAQ, ARPC2, RBIS,
PAICS, NANOG, HOMER3, SLC2A1, CAND1, KRTAP10-9, IGF1R, TRNAU1AP, PLEKHF2, UBE2Z, VCPIP1, IPO5, EEIG2, KCND3, FGFR1OP2, COIL, NSUN4, UBE4B, ACTR5, DDX39B, MRM2, ZEB2, NKX2-5, LRATD2, ABHD13,
RNF103, GTF2I, C1QTNF1, OGFOD1, HNRNPH3, WHAMM, IDH3A, YPEL1, PPIAL4D, PEF1, AGAP2, GUCA2A, DRAM2, NFATC2IP, ARHGEF11, SQLE, SPNS2, PPM1J, NDUFS1, NIPBL, TMEM65, NDUFAF1, PSRC1, RASGRP1, FABP12,
ARMC5, SCN8A, ATMIN, NCLN, WDR83, CHTF18, EXT1, PARN, LLPH, SP1, PHF23, H2BC21, MAST3, ARHGAP9, GOLGA8N, SLC35G6, ATP5PB, CCNB1IP1, VTI1B, ULBP3, NDUFC2, DPH1, VMO1, SLC30A9, UXS1,
BCAS3, B4GALT5, ELOA, POLQ, DHX29, LIG1, CHLSN, RAP2A, MRPL48, OR2A1, TEPSIN, CDC42SE1, CFAP418, COX4I2, MINDY2, ACSL3, ZNF208, AHCYL1, YPEL4, COPS9, ZDHHC22, ZDHHC16, NDUFB3, PTCD1, RFFL,
RHEB, CCDC12, COL9A3, KRT6A, BLTP2, ZC3H10, MICB, RPS10, ZZZ3, MYG1, RBM4, PDCD6IP, NUDT16L1, ATP6V0D1, KMT2D, CEPT1, COG6, TOMM70, NDUFB9, ZNF688, GATC, STAG1, DNAJC19, SPDYE1, CNPY2,
WSB2, GSTM3, COX10, RFWD3, FIGNL1, H2AC18, NBPF15, SP3, HOXC6, MTERF4, PAGR1, PABIR1, NOA1, TRIM8, PTGER3, IKZF3, IRS2, SLX1A, KRAS, ZBTB39, PNKD, SMARCA4, MRPL37, ABCG1, TRNP1,
KPNA6, LEO1, TIPARP, WDR48, PCDHGC3, ACLY, DDA1, FOXRED1, KRTCAP2, SCAF11, UTP6, CMIP, STRA13, GTPBP10, ATP5MG, MED27, TMEM97, COX19, ARF3, VPS54, CCDC144A, H3-5, PCDHA13, COX18, KRT18,
PHOSPHO1, SPOCD1, ACTG1, COX11, PTPRU, RAB10, IGF2BP1, ADAT3, MARCHF9, CA7, PRUNE1, GPI, MEIOC, SHOC2, CIMAP2, CAB39, ABT1, OPA1, RAB11FIP4, OR4N2, TRMT6, CTDNEP1, XYLT2, UCN, TEFM,
NDUFS8, UCHL5, FLI1, PTDSS1, SCO1
